# lamellipodium assembly

Organism: Bos taurus
Source: Gene Ontology annotations
Aspect: biological process
Evidence codes: IBA biological aspect of ancestor; IEA electronic annotation; ISS sequence or structural similarity

Formation of a lamellipodium, a thin sheetlike extension of the surface of a migrating cell.

Genes annotated directly (7):
- SPEF1 (sperm flagellar 1): involved in, IEA; ISS
- S1PR1 (sphingosine-1-phosphate receptor 1): involved in, ISS; IEA
- CYFIP1 (cytoplasmic FMR1 interacting protein 1): involved in, IBA; ISS
- ARHGEF6 (Rac/Cdc42 guanine nucleotide exchange factor 6): involved in, IBA
- DMTN (dematin actin binding protein): involved in, IBA
- ARHGEF7 (Rho guanine nucleotide exchange factor 7): involved in, IBA; IEA
- KIT (KIT proto-oncogene, receptor tyrosine kinase): involved in, ISS

Genes annotated directly: involved in, IEA (6):
PARVB, RHOD, PTPRO, WHAMM, CCDC88A, RAC1

Identifier: GO:0030032
Synonyms: lamellipodium biosynthesis; lamellipodium formation
Parent terms: is a lamellipodium organization; is a plasma membrane bounded cell projection assembly
